Organism: Homo sapiens
Source: Harmonizome dataset GeneRIF Biological Term Annotations
Set type: biological term
Association: gene-biological term associations from literature-supported statements describing functions of genes
Measurement: association by literature curation

Genes (35):
PROZ, A2M, KLKB1, SERPINA10, NEWENTRY, F7, F2, SERPINC1, HPSE, HS3ST5, F2RL2, VKORC1, PF4, CYP4F2, APOH, C4B, PROC, GGCX, JAK2, ANXA5, SERPINE2, SERPINA5, SERPINE1, F10, NPPB,
F13A1, PROS1, F9, CYP2C9, F12, THBD, APOE, F5, PTN, TFPI

Gene set: anticoagulant
An agent that prevents blood clotting. (Chemical Entities of Biological Interest Ontology, CHEBI_50249)
